PMC9538189-Table2.DOCX-0-PRKG1 PRKG1
Homo sapiens, Enrichr library Rummagene kinases

Study: PMC9538189
Set type: gene sets mined from supplementary tables of open-access papers
Resource: https://rummagene.com/

Genes (198):
ATF4, PDE5A, PRKD1, SLC5A7, CYP1B1, BACE1, HSP90B2P, MAP2K1, RAC2, PRKCB, CALR, TIMP1, PTPN11, GGT2P, PRKAA2, EEF1A1P5, H6PD, MDM2, GGT1, BCL2L1, TFRC, CYP2C19, HPR, MAPKAPK2, CCND1,
SIRT2, PGD, NPPB, ATP2A2, HSPA9, MSRB2, ADRB2, UCP3, ENG, MGST1, ITGAM, FGF2, CREB1, GSTO1, DUSP1, ACHE, TGFB3, PRKCD, SDHAF1, GGTLC3, NDUFV2, FUS, CCL5, EGR1, PPIF,
HRAS, GSTA5, THBD, PLAU, NR4A2, PTGS1, NR3C2, F3, GCLC, CDK2, FXN, BLVRB, CYP2C18, CRAT, CS, UCP2, HSPD1, SRC, CDKN2A, HP, HLA-DRA, ACP1, ARG1, GPT, PTEN,
HSD17B4, PRDX4, SUOX, NDUFV1, SLC6A3, CASP1, EGFR, NPY, HTR2A, TSFM, SERPINA3, SESN2, TECRL, CYGB, TAC1, CDK5, AKR1B1, HTT, NOX1, NDUFB8, SDHD, ATXN2, AMPD1, GCDH, GLRX2,
MET, ELANE, IL1RN, EPO, RAC1, NOS1AP, SMAD3, PTK2, STAT1, GGT3P, KRIT1, SDHC, CRYAB, PTK2B, GGTLC1, FARS2, EHHADH, CYP2C9, HFE, TREM2, GLUL, AGTR1, PRKAA1, TNFRSF1B, TLR2,
HSP90B1, NPM1, ADH5, MMP1, FASLG, NFKBIA, GSTA3, GSTA1, ECHS1, GSTM2, FN1, P4HB, TSPO, IL2, IL18, CD40LG, PON3, CTLA4, NCF1B, DBH, NGB, ERN1, ACO1, MAPK9, EEF1A1,
ATF6, GGTLC2, HMOX2, SNTA1, TTN, NDUFS3, SLC25A4, TF, CACNA1S, AOC3, CHKB, CYB5R3, DRD5, KRAS, GSK3B, NCF1C, PLA2G7, NOTCH1, CNR1, DNM1L, ITPR1, LRRK2, SLC1A3, CD40, ETS1,
TXNRD2, TXNIP, GPX7, NGF, REN, DRD2, IL1R1, UGT1A1, SNAP25, CDKN1A, BMP6, TUFM, CD36, IL1A, TRMT10C, LOX, PNPT1, ATM, NCF1, DLD, GSTA2, PDHA1, MECP2
